Organism: Homo sapiens
Source: Harmonizome dataset HMDB Metabolites of Enzymes
Set type: metabolite
Association: protein-metabolite associations by manual literature curation
Measurement: association by literature curation

Genes (34):
APOA1, APOA4, APOA5, APOB, APOC3, APOE, CD36, CEL, CES1, CETP, CPT1A, CPT1B, CPT2, DGAT1, DGAT2, LIPA, LIPC, LIPE, LIPF, LIPG, LPL, MGLL, MOGAT1, MOGAT2, MOGAT3,
MTTP, P4HB, PLB1, PNLIP, PNLIPRP1, PNLIPRP2, PNPLA3, PNPLA4, SLC27A1

Gene list: TG(20:3n6/18:1(9Z)/20:4(5Z,8Z,11Z,14Z))
Link: http://www.hmdb.ca/metabolites/HMDB53774
